Organism: Aspergillus nidulans FGSC A4
Source: Gene Ontology annotations
Aspect: molecular function
Evidence codes: IBA biological aspect of ancestor

Genes annotated directly: enables, IBA (4):
- sit1 (putative siderochrome-iron transporter Sit1)
- mirC (siderophore transporter mirC)
- ANIA_08499 (putative siderochrome-iron transporter)
- mirA

GO term: siderophore-iron transmembrane transporter activity
Enables the transfer of a solute or solutes from one side of a membrane to the other according to the reaction: siderophore-iron(out) + H+(out) = siderophore-iron(in) + H+(in).
Identifier: GO:0015343
Synonyms: iron-siderophore transporter activity
Parent terms: is a iron chelate transmembrane transporter activity
Child terms with annotated genes: enterobactin transmembrane transporter activity (1)
